Advanced glycosylation endproduct receptor signaling
Homo sapiens, Harmonizome dataset Reactome Pathways 2014

Link: http://www.reactome.org/PathwayBrowser/#/R-HSA-879415
Set type: pathway

Genes (13):
MAPK1, CAPZA2, CAPZA1, SAA1, DDOST, AGER, LGALS3, APP, S100B, PRKCSH, MAPK3, HMGB1, S100A12
